# MEF2D (myocyte enhancer factor 2D)

Organism: Homo sapiens
Source: TFLink, small-scale evidence

Targets (7):
- CD14 (CD14 molecule): inferred by curator [TRRUST]; PMID 29087512, 12213324
- JUN (Jun proto-oncogene, AP-1 transcription factor subunit): chromatin immunoprecipitation assay, inferred by curator [GTRD, TRRUST]; PMID 29087512, 27924024, 12054430
- HDAC7 (histone deacetylase 7): chromatin immunoprecipitation assay, inferred by curator [GTRD, TRRUST]; PMID 15171250, 29087512, 27924024
- ATF3 (activating transcription factor 3): chromatin immunoprecipitation assay, inferred by curator [GTRD, TRRUST]; PMID 29087512, 27924024, 17108111
- SOST (sclerostin): inferred by curator [TRRUST]; PMID 17696759, 29087512
- HDAC9 (histone deacetylase 9): chromatin immunoprecipitation assay, inferred by curator [GTRD, TRRUST]; PMID 15171250, 29087512, 27924024
- ATM (ATM serine/threonine kinase): inferred by curator [TRRUST]; PMID 24672010, 29087512
